Set: Albinism
Species: Homo sapiens
Database: Enrichr library Rare Diseases AutoRIF Gene Lists
Set type: genes associated with a disease
Resource: https://amp.pharm.mssm.edu/geneshot/

Genes (128):
ABO, ANG, AP3B1, AP3D1, ASIP, ATR, BAD, BCR, BLOC1S1, BLOC1S2, BLOC1S3, BOLL, BORA, C2, C3, C5, CA2, CAST, CCL2, CD34, CD4, CD63, CDK4, CDKN2A, CHM,
CIC, COIL, CPD, CRYBG1, CTNS, CTSG, DCT, DMD, DTNBP1, EDN3, EDNRB, EGF, EGFR, ERG, F2, FAH, FAS, FASLG, FES, FH, FOXC1, FRMD7, G6PC3, G6PD, GAL,
GAN, GNAI3, GPI, GPNMB, GPR143, HBB, HERC2, HP, HPS1, HPS3, HPS4, HPS5, HPS6, IDE, INS, KIT, KITLG, LAMP1, LAMP2, LRBA, LRMDA, LYST, MAG, MARS1, MC1R,
MITF, MLN, MLPH, MPO, MSC, MYC, MYO5A, NBEA, NF1, NTS, OCA2, PAX3, PAX6, PCNA, PDC, PGD, PMEL, POLE, POMC, PRKN, PTER, RAB27A, RAB27B, RAB38, RAN,
REN, RHO, RIDA, RPE, RPE65, SACS, SCT, SHROOM2, SLC24A4, SLC24A5, SLC38A8, SLC45A2, SNAI2, SOX10, STS, TAT, TBL1X, TG, TGFB1, TNF, TP53, TYR, TYRP1, UBE3A, UNC13D,
VPS33A, XG, ZIC2
